# RAP212 binding targets

Organism: Arabidopsis thaliana
Source: Plant Cistrome DAP-seq (O'Malley et al. 2016)
Assay: DAP-seq on native, methylated leaf genomic DNA
Peaks: 6571
Target rule: peak summit from 1,000 bp upstream to 200 bp downstream of the gene start

Genes with a peak near their start (2672):
2-Cys Prx B, AAE18, AAE5, AAK6, AAP8, AAT, ABA1, ABCA1, ABCB20, ABCB21, ABCB29, ABCB3, ABCC8, ABCG12, ABCG31, ABCG32, ABCG4, ABCG8, ABCI11, ABCI21, ABCI7, ABI5, ABO5, ABR1, ACA11,
ACBP3, ACD11, ACR11, ACS9, ACX2, ADK1, ADNT1, ADR1-L2, ADT2, AE7, AFH14, AGC1.7, AGD6, AGL23, AGL62, AGL93, AGO1, AGO2, AGO3, AGO4, AGP16, AGP23, AGP9, AGT2, AHG2,
AIP2, AK-HSDH II, AK-LYS1, AKINBETA1, AKN2, ALA1, AlaAT1, ALDH10A9, ALKBH2, ALMT9, ALN, ALPHA-VPE, ALS3, AMP1, AMT1;1, AMT1;3, AMT1;4, ANT1, AOX1A, APC8, APE1, APK2A, APK4, APPR6, APR2,
APS3, AR401, AR781, ARF6, ARFD1A, ARIA, ARL1, ARO4, ARP5, ARP6, ARPC3, ARR6, ASA1, ASA2, ASB1, ASG3, ASHR2, ASP1, AT-HSFA5, AT-IE, At17.1, AT1G01100, AT1G01230, AT1G01250, AT1G01453,
AT1G01760, AT1G01810, AT1G01870, AT1G01910, AT1G01920, AT1G01930, AT1G01940, AT1G01970, AT1G02060, AT1G02330, AT1G02360, AT1G02370, AT1G02710, AT1G02960, AT1G03020, AT1G03022, AT1G03150, AT1G03280, AT1G03540, AT1G03560, AT1G03570, AT1G03687, AT1G03740, AT1G03810, AT1G03890,
AT1G03940, AT1G04320, AT1G04420, AT1G04445, AT1G04770, AT1G04778, AT1G04930, AT1G04945, AT1G05080, AT1G05380, AT1G05780, AT1G05925, AT1G05930, AT1G06002, AT1G06030, AT1G06070, AT1G06840, AT1G06880, AT1G06900, AT1G06960, AT1G07070, AT1G07310, AT1G07476, AT1G07500, AT1G07740,
AT1G07820, AT1G08210, AT1G08270, AT1G08280, AT1G08390, AT1G08710, AT1G09390, AT1G09690, AT1G10000, AT1G10310, AT1G10320, AT1G10330, AT1G10390, AT1G10652, AT1G10770, AT1G10880, AT1G10890, AT1G10980, AT1G11040, AT1G11050, AT1G11060, AT1G11220, AT1G11380, AT1G11390, AT1G11540,
AT1G11630, AT1G11640, AT1G11930, AT1G11940, AT1G12020, AT1G12030, AT1G12800, AT1G13380, AT1G13390, AT1G13610, AT1G13820, AT1G13910, AT1G14060, AT1G14070, AT1G14205, AT1G14225, AT1G14430, AT1G14450, AT1G14470, AT1G14686, AT1G14780, AT1G14810, AT1G15125, AT1G15140, AT1G15150,
AT1G15165, AT1G15170, AT1G15230, AT1G15240, AT1G15385, AT1G15530, AT1G15540, AT1G15810, AT1G15825, AT1G15830, AT1G15900, AT1G15930, AT1G15970, AT1G16290, AT1G16310, AT1G16445, AT1G16650, AT1G16740, AT1G16870, AT1G17350, AT1G17520, AT1G17640, AT1G17665, AT1G18090, AT1G18265,
AT1G18270, AT1G18280, AT1G18410, AT1G18420, AT1G18540, AT1G18680, AT1G18940, AT1G19000, AT1G19020, AT1G19025, AT1G19140, AT1G19210, AT1G19230, AT1G19240, AT1G19470, AT1G19490, AT1G19650, AT1G19680, AT1G19740, AT1G19960, AT1G20100, AT1G20290, AT1G20310, AT1G20515, AT1G21065,
AT1G21327, AT1G21350, AT1G21520, AT1G21590, AT1G21770, AT1G21960, AT1G21990, AT1G22470, AT1G22790, AT1G23037, AT1G23070, AT1G23220, AT1G23300, AT1G23390, AT1G23580, AT1G23590, AT1G23750, AT1G24040, AT1G24050, AT1G24310, AT1G24350, AT1G24360, AT1G24580, AT1G25400, AT1G25682,
AT1G26290, AT1G27050, AT1G27060, AT1G27090, AT1G27135, AT1G27150, AT1G27590, AT1G27880, AT1G28140, AT1G28280, AT1G28281, AT1G28540, AT1G28600, AT1G28650, AT1G28760, AT1G29250, AT1G29320, AT1G29530, AT1G29540, AT1G29760, AT1G29950, AT1G29951, AT1G29952, AT1G30800, AT1G30820,
AT1G30845, AT1G30880, AT1G30890, AT1G30960, AT1G31835, AT1G31840, AT1G31870, AT1G31950, AT1G32172, AT1G32260, AT1G32420, AT1G32530, AT1G32570, AT1G32690, AT1G32920, AT1G33100, AT1G33110, AT1G33250, AT1G33290, AT1G33350, AT1G33415, AT1G34150, AT1G34315, AT1G34580, AT1G34630,
AT1G36070, AT1G36980, AT1G42430, AT1G42480, AT1G43245, AT1G44125, AT1G44224, AT1G44960, AT1G45100, AT1G45110, AT1G47271, AT1G47310, AT1G47497, AT1G47900, AT1G48200, AT1G48210, AT1G48570, AT1G48650, AT1G48750, AT1G48870, AT1G48950, AT1G49170, AT1G49680, AT1G49870, AT1G49980,
AT1G50270, AT1G50510, AT1G50603, AT1G50980, AT1G51370, AT1G51405, AT1G51550, AT1G51580, AT1G51840, AT1G52220, AT1G52750, AT1G53010, AT1G53080, AT1G53180, AT1G53325, AT1G53330, AT1G53760, AT1G53780, AT1G53785, AT1G54120, AT1G54680, AT1G54950, AT1G55000, AT1G55030, AT1G55090,
AT1G55205, AT1G55240, AT1G55880, AT1G55890, AT1G55930, AT1G55950, AT1G56060, AT1G56140, AT1G56180, AT1G56612, AT1G57720, AT1G57770, AT1G57850, AT1G59550, AT1G59710, AT1G59910, AT1G59970, AT1G60380, AT1G62150, AT1G62160, AT1G62181, AT1G62301, AT1G62422, AT1G62730, AT1G62790,
AT1G62850, AT1G62970, AT1G63110, AT1G63350, AT1G63810, AT1G63980, AT1G64107, AT1G64120, AT1G64130, AT1G64180, AT1G64618, AT1G64620, AT1G64800, AT1G65020, AT1G65070, AT1G65080, AT1G65230, AT1G65240, AT1G65510, AT1G65950, AT1G66130, AT1G66620, AT1G66820, AT1G67470, AT1G67720,
AT1G67785, AT1G67792, AT1G68200, AT1G68238, AT1G68300, AT1G68500, AT1G68568, AT1G68580, AT1G69000, AT1G69070, AT1G69150, AT1G69480, AT1G69587, AT1G70080, AT1G70110, AT1G70120, AT1G70220, AT1G70380, AT1G70450, AT1G70650, AT1G70750, AT1G71140, AT1G71180, AT1G71280, AT1G71290,
AT1G71370, AT1G71730, AT1G71740, AT1G71850, AT1G72020, AT1G72030, AT1G72110, AT1G72120, AT1G72160, AT1G72170, AT1G72270, AT1G72530, AT1G72790, AT1G72855, AT1G72900, AT1G73050, AT1G73110, AT1G73320, AT1G73430, AT1G73480, AT1G73550, AT1G73750, AT1G73875, AT1G73885, AT1G74060,
AT1G74150, AT1G74330, AT1G74780, AT1G74929, AT1G74940, AT1G75000, AT1G75200, AT1G75210, AT1G75335, AT1G75360, AT1G75640, AT1G75650, AT1G75890, AT1G76250, AT1G76270, AT1G76720, AT1G76880, AT1G76920, AT1G76965, AT1G77122, AT1G77280, AT1G77370, AT1G77420, AT1G77480, AT1G77550,
AT1G77570, AT1G77730, AT1G77885, AT1G78230, AT1G78265, AT1G78280, AT1G78760, AT1G78910, AT1G78990, AT1G79020, AT1G79070, AT1G79075, AT1G79210, AT1G79220, AT1G79260, AT1G79520, AT1G79540, AT1G79870, AT1G79915, AT1G80060, AT1G80140, AT1G80325, AT1G80470, AT1G80540, AT1G80720,
AT1G80750, AT1G80831, AT1G80960, AT2G01023, AT2G01220, AT2G01275, AT2G01480, AT2G01810, AT2G02061, AT2G02370, AT2G02400, AT2G02410, AT2G02570, AT2G02970, AT2G03180, AT2G03250, AT2G04090, AT2G04230, AT2G04235, AT2G04390, AT2G04790, AT2G05760, AT2G05812, AT2G06000, AT2G07180,
AT2G08986, AT2G10608, AT2G13422, AT2G13440, AT2G15580, AT2G15610, AT2G15630, AT2G16190, AT2G16200, AT2G16230, AT2G16240, AT2G16270, AT2G16510, AT2G16710, AT2G17033, AT2G17350, AT2G17360, AT2G17442, AT2G17630, AT2G17650, AT2G17850, AT2G17860, AT2G18150, AT2G18200, AT2G18400,
AT2G18410, AT2G18750, AT2G18900, AT2G19120, AT2G19130, AT2G19180, AT2G19630, AT2G19680, AT2G20210, AT2G20360, AT2G20920, AT2G21190, AT2G21195, AT2G21237, AT2G21290, AT2G21690, AT2G21700, AT2G21780, AT2G21960, AT2G22070, AT2G22270, AT2G22530, AT2G23060, AT2G23070, AT2G23100,
AT2G23110, AT2G23118, AT2G23390, AT2G23540, AT2G23672, AT2G23680, AT2G23820, AT2G24060, AT2G24395, AT2G24410, AT2G25560, AT2G25570, AT2G25760, AT2G25800, AT2G26160, AT2G27290, AT2G27480, AT2G27720, AT2G28460, AT2G28600, AT2G28790, AT2G28920, AT2G29679, AT2G29810, AT2G30000,
AT2G30220, AT2G30300, AT2G30310, AT2G30320, AT2G30550, AT2G30560, AT2G30780, AT2G31018, AT2G31410, AT2G31920, AT2G32170, AT2G32380, AT2G32415, AT2G32600, AT2G32630, AT2G33006, AT2G33010, AT2G33180, AT2G33550, AT2G33793, AT2G33840, AT2G33845, AT2G33847, AT2G34355, AT2G34360,
AT2G34530, AT2G34580, AT2G34585, AT2G34590, AT2G34610, AT2G34740, AT2G34970, AT2G35040, AT2G35050, AT2G35075, AT2G35410, AT2G35450, AT2G35460, AT2G35540, AT2G35580, AT2G35900, AT2G35920, AT2G36130, AT2G36220, AT2G36260, AT2G36320, AT2G36580, AT2G36670, AT2G36770, AT2G36950,
AT2G37870, AT2G37980, AT2G38090, AT2G38100, AT2G38330, AT2G38610, AT2G39020, AT2G39280, AT2G39300, AT2G39360, AT2G39410, AT2G39630, AT2G39640, AT2G40010, AT2G40020, AT2G40450, AT2G40640, AT2G40650, AT2G40760, AT2G40765, AT2G41120, AT2G41130, AT2G41178, AT2G41225, AT2G41640,
AT2G41705, AT2G41760, AT2G41800, AT2G41810, AT2G41905, AT2G42020, AT2G42060, AT2G42080, AT2G42650, AT2G42720, AT2G42770, AT2G42780, AT2G43090, AT2G43110, AT2G43140, AT2G43235, AT2G43340, AT2G43370, AT2G43540, AT2G43550, AT2G43780, AT2G44060, AT2G44130, AT2G44195, AT2G44255,
AT2G44630, AT2G44640, AT2G44660, AT2G44730, AT2G44735, AT2G44860, AT2G44870, AT2G45300, AT2G45315, AT2G45460, AT2G45520, AT2G45530, AT2G45620, AT2G45685, AT2G45780, AT2G45920, AT2G46250, AT2G46308, AT2G46490, AT2G46662, AT2G46900, AT2G46915, AT2G46930, AT2G47250, AT2G47360,
AT2G47370, AT2G47380, AT2G47410, AT2G47530, AT2G47680, AT2G47690, AT2G47844, AT2G47850, AT2G47870, AT2G47960, AT2G48080, AT2G48090, AT2G48100, AT2G48130, AT3G01060, AT3G01435, AT3G01472, AT3G01520, AT3G01620, AT3G01630, AT3G01705, AT3G01720, AT3G01820, AT3G01830, AT3G01850,
AT3G01860, AT3G01920, AT3G01930, AT3G01960, AT3G02080, AT3G02120, AT3G02420, AT3G02430, AT3G02555, AT3G02560, AT3G02645, AT3G02650, AT3G02740, AT3G02760, AT3G02790, AT3G02890, AT3G02930, AT3G03130, AT3G03150, AT3G03160, AT3G03180, AT3G03230, AT3G03270, AT3G03290, AT3G03350,
AT3G03456, AT3G03610, AT3G03890, AT3G03920, AT3G04040, AT3G04350, AT3G04490, AT3G04525, AT3G04600, AT3G04650, AT3G04890, AT3G04970, AT3G05540, AT3G05545, AT3G05550, AT3G05570, AT3G05741, AT3G05746, AT3G05937, AT3G06142, AT3G06160, AT3G06210, AT3G06320, AT3G06390, AT3G06470,
AT3G06570, AT3G06770, AT3G06962, AT3G07215, AT3G07290, AT3G07340, AT3G07440, AT3G07522, AT3G07565, AT3G07620, AT3G07910, AT3G07940, AT3G08530, AT3G08630, AT3G08640, AT3G08820, AT3G08870, AT3G08880, AT3G09060, AT3G09410, AT3G09430, AT3G09440, AT3G09550, AT3G09570, AT3G09580,
AT3G09585, AT3G09590, AT3G09630, AT3G09670, AT3G09735, AT3G10030, AT3G10060, AT3G10130, AT3G10526, AT3G10530, AT3G10680, AT3G10915, AT3G10986, AT3G11120, AT3G11250, AT3G11450, AT3G11460, AT3G11470, AT3G11560, AT3G11591, AT3G11640, AT3G11760, AT3G11810, AT3G11950, AT3G11960,
AT3G12130, AT3G12260, AT3G12345, AT3G12390, AT3G12470, AT3G12830, AT3G13030, AT3G13175, AT3G13225, AT3G13280, AT3G13740, AT3G13780, AT3G13800, AT3G13840, AT3G13845, AT3G13882, AT3G14075, AT3G14120, AT3G14172, AT3G14390, AT3G14480, AT3G14740, AT3G15055, AT3G15110, AT3G15111,
AT3G15200, AT3G15290, AT3G15534, AT3G15920, AT3G15930, AT3G16300, AT3G16710, AT3G16990, AT3G17152, AT3G17720, AT3G17770, AT3G17780, AT3G17890, AT3G18190, AT3G18230, AT3G18310, AT3G18362, AT3G19200, AT3G19360, AT3G19400, AT3G19440, AT3G19500, AT3G19508, AT3G19520, AT3G19630,
AT3G19880, AT3G19895, AT3G20300, AT3G20460, AT3G20490, AT3G21215, AT3G21660, AT3G21690, AT3G21755, AT3G21805, AT3G22980, AT3G23460, AT3G23600, AT3G23940, AT3G24040, AT3G24068, AT3G24216, AT3G24542, AT3G24570, AT3G24580, AT3G24600, AT3G24710, AT3G25060, AT3G25580, AT3G25660,
AT3G25790, AT3G25805, AT3G25870, AT3G25880, AT3G26115, AT3G26130, AT3G26147, AT3G26580, AT3G26610, AT3G26700, AT3G26720, AT3G26920, AT3G26990, AT3G27120, AT3G27330, AT3G27340, AT3G27416, AT3G27420, AT3G28200, AT3G28330, AT3G28420, AT3G28810, AT3G28950, AT3G29300, AT3G29305,
AT3G29310, AT3G31068, AT3G32896, AT3G32905, AT3G41761, AT3G42660, AT3G44240, AT3G44400, AT3G44704, AT3G44830, AT3G44950, AT3G45040, AT3G45050, AT3G45230, AT3G45310, AT3G45443, AT3G45490, AT3G45740, AT3G45770, AT3G45880, AT3G46070, AT3G46080, AT3G46340, AT3G46800, AT3G47070,
AT3G47510, AT3G47530, AT3G47540, AT3G47610, AT3G47830, AT3G47836, AT3G47840, AT3G47890, AT3G48020, AT3G48490, AT3G48800, AT3G48810, AT3G49080, AT3G49100, AT3G49200, AT3G49490, AT3G49710, AT3G49820, AT3G50140, AT3G50270, AT3G50790, AT3G50880, AT3G50895, AT3G51110, AT3G51190,
AT3G51200, AT3G51210, AT3G51330, AT3G51450, AT3G51560, AT3G51570, AT3G51870, AT3G51890, AT3G52105, AT3G52260, AT3G52390, AT3G52440, AT3G52470, AT3G52730, AT3G52765, AT3G52860, AT3G52960, AT3G53430, AT3G53440, AT3G53600, AT3G53630, AT3G53820, AT3G53830, AT3G54100, AT3G54460,
AT3G54470, AT3G54510, AT3G54625, AT3G54630, AT3G54940, AT3G55160, AT3G55350, AT3G55390, AT3G55485, AT3G55580, AT3G55600, AT3G55680, AT3G55690, AT3G55720, AT3G56020, AT3G56120, AT3G56810, AT3G56830, AT3G56840, AT3G56870, AT3G56920, AT3G57020, AT3G57120, AT3G57210, AT3G57220,
AT3G57490, AT3G57500, AT3G57570, AT3G57630, AT3G57700, AT3G57730, AT3G57740, AT3G57785, AT3G58020, AT3G58110, AT3G58140, AT3G58193, AT3G58196, AT3G58250, AT3G58440, AT3G58450, AT3G58470, AT3G58480, AT3G58600, AT3G58610, AT3G58630, AT3G58660, AT3G58676, AT3G58760, AT3G58795,
AT3G58980, AT3G59068, AT3G59300, AT3G59630, AT3G59640, AT3G59890, AT3G59980, AT3G60200, AT3G60260, AT3G60270, AT3G60340, AT3G60410, AT3G60480, AT3G60897, AT3G60910, AT3G60960, AT3G60980, AT3G61010, AT3G61100, AT3G61105, AT3G61240, AT3G61260, AT3G61560, AT3G61680, AT3G61790,
AT3G61825, AT3G62000, AT3G62200, AT3G62360, AT3G62370, AT3G62620, AT3G62710, AT3G62950, AT3G63050, AT3G63380, AT3G63390, AT3G63400, AT4G00030, AT4G00040, AT4G00305, AT4G00585, AT4G00590, AT4G00840, AT4G00880, AT4G00905, AT4G01023, AT4G01040, AT4G01328, AT4G01400, AT4G01410,
AT4G01575, AT4G01593, AT4G01650, AT4G02160, AT4G02200, AT4G02370, AT4G02725, AT4G02760, AT4G02820, AT4G02880, AT4G02940, AT4G03100, AT4G03460, AT4G03620, AT4G04790, AT4G04925, AT4G05070, AT4G05090, AT4G07950, AT4G08330, AT4G08410, AT4G08580, AT4G08867, AT4G08960, AT4G09160,
AT4G09580, AT4G09630, AT4G09649, AT4G09810, AT4G10030, AT4G10730, AT4G10740, AT4G10940, AT4G10950, AT4G11270, AT4G11450, AT4G11745, AT4G11790, AT4G11870, AT4G12060, AT4G12360, AT4G13010, AT4G13130, AT4G13500, AT4G13590, AT4G13630, AT4G13710, AT4G13720, AT4G13820, AT4G14120,
AT4G14226, AT4G14230, AT4G14240, AT4G14272, AT4G14385, AT4G14390, AT4G14730, AT4G14820, AT4G14900, AT4G15030, AT4G15730, AT4G15810, AT4G15820, AT4G15885, AT4G15890, AT4G15953, AT4G16162, AT4G16240, AT4G16260, AT4G16630, AT4G16748, AT4G16900, AT4G16915, AT4G17483, AT4G17540,
AT4G17560, AT4G17760, AT4G18150, AT4G18460, AT4G18465, AT4G18810, AT4G18815, AT4G19010, AT4G19150, AT4G19400, AT4G20006, AT4G20080, AT4G21010, AT4G21020, AT4G21065, AT4G21310, AT4G21580, AT4G21820, AT4G22240, AT4G22350, AT4G22720, AT4G23103, AT4G23330, AT4G23540, AT4G24175,
AT4G24231, AT4G24320, AT4G24880, AT4G25070, AT4G25386, AT4G25410, AT4G26310, AT4G26480, AT4G26600, AT4G26860, AT4G26870, AT4G26950, AT4G27530, AT4G27790, AT4G27870, AT4G28020, AT4G28180, AT4G28200, AT4G28310, AT4G28430, AT4G28564, AT4G28990, AT4G29310, AT4G29480, AT4G29490,
AT4G29560, AT4G30097, AT4G30100, AT4G30150, AT4G30390, AT4G30630, AT4G30662, AT4G30730, AT4G30750, AT4G30760, AT4G30780, AT4G30872, AT4G30940, AT4G31010, AT4G31340, AT4G31350, AT4G31420, AT4G31430, AT4G32105, AT4G32250, AT4G32510, AT4G32785, AT4G33355, AT4G33560, AT4G33760,
AT4G33930, AT4G33940, AT4G34265, AT4G34290, AT4G34320, AT4G34360, AT4G34810, AT4G34910, AT4G35380, AT4G35725, AT4G35730, AT4G35810, AT4G36370, AT4G36560, AT4G36750, AT4G36808, AT4G37110, AT4G37380, AT4G37660, AT4G37895, AT4G38030, AT4G38040, AT4G38090, AT4G38092, AT4G38120,
AT4G38215, AT4G38260, AT4G38560, AT4G38660, AT4G38670, AT4G39230, AT4G39235, AT4G39240, AT4G39550, AT4G39570, AT4G39590, AT4G39700, AT4G39720, AT4G39795, AT4G39930, AT4G39970, AT4G39986, AT59, AT5G01175, AT5G01445, AT5G01670, AT5G01710, AT5G01712, AT5G01880, AT5G01881,
AT5G01910, AT5G02090, AT5G02180, AT5G02450, AT5G02570, AT5G02615, AT5G02815, AT5G02960, AT5G03030, AT5G03460, AT5G03560, AT5G03660, AT5G03930, AT5G04000, AT5G04047, AT5G04050, AT5G04160, AT5G04420, AT5G04500, AT5G04610, AT5G04710, AT5G04790, AT5G04800, AT5G04885, AT5G04910,
AT5G04970, AT5G05240, AT5G05370, AT5G05450, AT5G05480, AT5G05510, AT5G05520, AT5G05550, AT5G05710, AT5G05985, AT5G06110, AT5G06120, AT5G06210, AT5G06280, AT5G06450, AT5G06570, AT5G06810, AT5G07090, AT5G07340, AT5G07650, AT5G07950, AT5G07960, AT5G08050, AT5G08055, AT5G08060,
AT5G08090, AT5G08230, AT5G08250, AT5G08500, AT5G08565, AT5G08720, AT5G09380, AT5G09390, AT5G09430, AT5G09540, AT5G09560, AT5G09655, AT5G10060, AT5G10130, AT5G10625, AT5G10650, AT5G10700, AT5G10710, AT5G10920, AT5G11230, AT5G11310, AT5G11620, AT5G11840, AT5G11880, AT5G11980,
AT5G12010, AT5G12890, AT5G13920, AT5G14011, AT5G14050, AT5G14230, AT5G14440, AT5G14450, AT5G14720, AT5G14790, AT5G14850, AT5G14860, AT5G14900, AT5G14970, AT5G15060, AT5G15070, AT5G16140, AT5G16235, AT5G16285, AT5G16286, AT5G16340, AT5G16375, AT5G16460, AT5G16470, AT5G16860,
AT5G17070, AT5G17280, AT5G17560, AT5G17630, AT5G17660, AT5G17670, AT5G18180, AT5G18525, AT5G18540, AT5G18740, AT5G18780, AT5G18790, AT5G18800, AT5G19025, AT5G19050, AT5G19110, AT5G19300, AT5G19370, AT5G19570, AT5G19900, AT5G19930, AT5G19940, AT5G19950, AT5G19960, AT5G20060,
AT5G20290, AT5G20370, AT5G20430, AT5G20660, AT5G20740, AT5G20890, AT5G21020, AT5G21105, AT5G21960, AT5G21970, AT5G22140, AT5G22150, AT5G22190, AT5G22280, AT5G22340, AT5G22620, AT5G22970, AT5G23250, AT5G23480, AT5G23610, AT5G23920, AT5G24000, AT5G24350, AT5G24480, AT5G24490,
AT5G24500, AT5G24570, AT5G24690, AT5G25070, AT5G25080, AT5G25440, AT5G25450, AT5G25570, AT5G25800, AT5G25990, AT5G26180, AT5G26330, AT5G26673, AT5G26731, AT5G27330, AT5G27340, AT5G27370, AT5G27390, AT5G27400, AT5G27410, AT5G27510, AT5G27860, AT5G27970, AT5G27980, AT5G27990,
AT5G28040, AT5G29054, AT5G30495, AT5G32470, AT5G35370, AT5G35375, AT5G35380, AT5G35930, AT5G36280, AT5G37050, AT5G37667, AT5G38197, AT5G38212, AT5G38220, AT5G38370, AT5G38400, AT5G38670, AT5G38680, AT5G38780, AT5G38980, AT5G38990, AT5G39020, AT5G39840, AT5G40490, AT5G40645,
AT5G40660, AT5G40670, AT5G40720, AT5G40847, AT5G40960, AT5G40970, AT5G41180, AT5G41530, AT5G41750, AT5G41760, AT5G41940, AT5G41992, AT5G42420, AT5G42560, AT5G42765, AT5G42770, AT5G43245, AT5G43420, AT5G43960, AT5G44220, AT5G44310, AT5G44330, AT5G44540, AT5G44760, AT5G44940,
AT5G45200, AT5G45880, AT5G46380, AT5G46390, AT5G46430, AT5G46730, AT5G46910, AT5G47030, AT5G47090, AT5G47160, AT5G47690, AT5G47860, AT5G47930, AT5G48590, AT5G48710, AT5G49138, AT5G49370, AT5G49430, AT5G49435, AT5G49500, AT5G49555, AT5G49560, AT5G50780, AT5G50860, AT5G50880,
AT5G50890, AT5G51110, AT5G51380, AT5G51530, AT5G51540, AT5G51560, AT5G51900, AT5G51920, AT5G52030, AT5G52547, AT5G52950, AT5G52960, AT5G53080, AT5G53260, AT5G53440, AT5G53800, AT5G53850, AT5G53895, AT5G53905, AT5G53910, AT5G54100, AT5G54540, AT5G54870, AT5G54970, AT5G55040,
AT5G55060, AT5G55210, AT5G55220, AT5G55460, AT5G55505, AT5G55508, AT5G55580, AT5G55600, AT5G55610, AT5G55855, AT5G56140, AT5G56670, AT5G57200, AT5G57290, AT5G57370, AT5G57410, AT5G57510, AT5G57890, AT5G58210, AT5G58480, AT5G58530, AT5G58640, AT5G59060, AT5G59070, AT5G59140,
AT5G59170, AT5G59210, AT5G59770, AT5G60260, AT5G60460, AT5G60548, AT5G60700, AT5G60820, AT5G60840, AT5G60963, AT5G60964, AT5G61180, AT5G61350, AT5G61412, AT5G61490, AT5G61495, AT5G61660, AT5G61865, AT5G62030, AT5G62065, AT5G62080, AT5G62150, AT5G62200, AT5G62370, AT5G62650,
AT5G62930, AT5G63000, AT5G63010, AT5G63080, AT5G63085, AT5G63168, AT5G63380, AT5G63520, AT5G63690, AT5G64090, AT5G64170, AT5G64180, AT5G64320, AT5G64640, AT5G64650, AT5G64670, AT5G64680, AT5G64730, AT5G65120, AT5G65180, AT5G65340, AT5G65360, AT5G65445, AT5G65495, AT5G65550,
AT5G65560, AT5G65570, AT5G65615, AT5G65900, AT5G66080, AT5G66090, AT5G66250, AT5G66260, AT5G66420, AT5G66840, AT5G67010, AT5G67020, AT5G67170, AT5G67220, AT5G67411, AT5G67430, ATA1, ATA27, AtCaN2, ATCES1, ATCHX8, ATE1, ATE2, ATERDJ3A, ATGSTF13,
ATH9, ATL63, ATMAP4K ALPHA1, ATMDAR2, ATMIN7, ATP3, ATPC2, ATPQ, ATRER1C1, ATRPAC42, ATS2, AtS40-3, ATSERAT3;1, ATSMC2, ATSYP24, ATTRX4, ATXR2, ATZW10, AUG4, AUG7, AVA-P4, B73, BBX10, BBX16, BCDH BETA1,
BET10, BETA-OHASE 1, BETA-UP, BGAL14, BGLU19, BGLU46, bHLH38, BIM2, BIO2, BIOF, BIP3, BLH4, BLOS1, BON2, BPG2, BPS2, BPS3, BRCA2(IV), BSK1, BSK11, BSK9, BT3, BXL1, bZIP16, BZIP25,
c-NAD-MDH1, CAK1AT, CAK4, CalS7, CaS, CAT5, CAX2, CBSX4, CCD7, CCR1, CCS, CDC48C, CDC6, CDKC2, CDS1, CFM2, CHR42, cICDH, CINV1, CIPK15, CIPK18, CIPK26, CIPK7, CKA2, CKA3,
CKB1, CKS, CKX3, CKX7, CLE1, CLE10, CLE14, CLE40, CLE41, CLH1, CLPB3, CLUB, CMT2, CNGC18, COAD, COL3, COL5, COP9, COR413-PM2, CPK16, CPK5, CPNIFS, cPT6, CRCK2, CRD1,
CRK24, CRY3, CSD2, CSLB01, CSP3, CSP41A, CSR1, CTF18, CUE1, CXE12, CXE13, CXIP4, CYCA3;2, CYCA3;4, CYP38, CYP706A1, CYP707A4, CYP709B2, CYP71B21, CYP71B9, CYP79F2, CYSD1, DAA1, DAN1, DAU2,
DBR1, DDB2, DEAR2, DEAR3, DEG14, DEG15, DEG6, DEL1, DELTA-OAT, DELTA-TIP, DER2.1, DFB, DFO, DGK5, DHAR3, DHDPS1, DHNAT2, DHS1, DI21, DIC3, DIN11, DIN4, DOG1, DREB2B, DREB2C,
DRNL, DRS1, DRT102, DTA4, DXPS1, DYW1, E1 ALPHA, E2F3, EC1.5, ECT11, EDA10, EDA3, EDA4, EDA6, EDA8, EDA9, EIF2, EIF2 GAMMA, EIP9, ELF6, ELF7, ELF9, ELO3, ELP2, EMB1303,
emb1473, emb1513, emb1796, EMB1865, EMB1873, EMB1923, EMB2219, EMB2421, EMB2654, emb2734, emb2735, emb2737, EMB2752, EMB2771, EMB3143, EMB975, EMP1, ENGase85B, ENO1, ENODL16, ENODL17, ENODL18, ENODL19, ENODL2, ENODL7,
EPS1, ERF10, ERF11, ERF71, ERF9, ERL1, ERL2, ERS2, ESE1, EXO70B2, EXO70H4, EXO84B, EXP3, EXPA9, EYE, FAD3, FADA, FAR6, FAS2, FBA4, FBH2, FBS4, FD1, FDM1, FES1,
FEZ, FH4, FHA2, FHIT, FHY1, FIP1, FKBP15-2, FLA10, FLA17, FLU, FOLT1, FRI, FRL2, FRS2, FTRA1, FTRA2, FtsHi1, FUT12, FZR3, G3Pp4, GA3OX4, GAD2, GAMMA-TIP, GAPCP-2, GASA5,
GATA15, GATA17, GATA3, GAUT3, GCH, GCL1, GCL2, GCN2, GDI, GDPD5, GEA6, GEK1, GEM, GG1, GGPS4, GH9B5, GIF3, GIK, GlcNAc1pUT1, GLDH, GLDP2, GLN1.3, GLR1.4, GLR2.4, GLT1,
GLX1, GLY1, GMII, GPAT6, GPAT8, GPDHC1, GPP1, GRF6, GRIK2, GSA2, GSL04, GSL1, GSTF10, GSTU12, GSTU13, GTE8, GUN4, GUN5, GUS1, HA2, HA5, HAG1, HAG2, HB-1, HB-7,
HBP5, HDA7, HDR, HDT4, HEB1, HEN2, HHP3, HIT1, HIT3, HK5, HKL1, HKL3, HLS1, HMA5, HMT-1, HOS15, HP6, HPL1, HRD, HRS1, HSA32, HSC70-1, HSF1, HSFB4, HSP1,
HTB11, HTR11, HVA22K, HXK2, HY5, IAGLU, IAR4, ICK1, ICK3, IGMT1, IGMT2, ILA, ILP1, IMD1, IMD2, IMD3, IMPL1, IMS1, IPK2a, IPP2, IQD27, IQD5, IREG2, IRX14-L, IRX9,
ISPF, J20, JAZ8, KCO5, KCS11, KCS19, KDTA, KEA2, KRP2, KRP6, KT5, KUF1, LACS6, LARP6a, LAX1, LAX3, LBD11, LBD4, LCBK2, LEW3, LFR, LFY, Lhca6, LHCB4.2, LHCB6,
LOH1, LOL2, LON3, LOX6, LPA1, LPA3, LPPbeta, LRX3, LSF1, LSM1B, LSP1, LST8-1, LSU1, LSU2, LSU3, LTI30, LTP, LUL2, LUL3, LUL4, MAA3, MAC5A, MAML-4, MAN1, MAP1D,
MAP2A, MAP2B, MAPKKK18, MCM5, MCM8, MDAR6, MED22B, MED6, MED9, MEE12, MEE23, MEE32, MEE39, MEE65, MEF8, MEI1, MENG, MES9, MGP3, MGT4, MIF3, MIR161, MIR166c, MIR169f, MIR172b,
MIR447a, MIR777, MIR845a, MIR848, MIR864, MKK5, MKK7, MKP2, MLO13, MOS6, MPK6, MRPL11, MS5, MSD1, MSL6, MSR2, MSRB3, MSRB5, mtACP2, mtACP3, mtLPD1, MTO2, MTR4, MURE, MYB119,
MYB120, MYB25, MYB78, MYC3, NAC004, NAC015, NAC027, NAC032, NAC058, NAC070, NACA3, NAD-ME1, NADP-ME4, NAF1, NAGS2, NAP12, NAP7, NAS1, NBP35, NCED3, NDL1, NDPK2, NEF1, NEK3, NET3A,
NET3C, NF-YA6, NF-YB11, NF-YC1, NF-YC11, NF-YC7, NFU2, NFU4, NHL3, NHX2, NHX6, NIC2, NOF1, NOXY2, NPGR1, NPX1, NQR, NRAMP1, NRAMP3, NRAMP6, NRPA1, NRPB1, NRPB5, NRPB7, NRPD2A,
NRT1.1, NS1, NSL1, NTL8, NTM1, NTMC2T5.1, NTRA, NTRB, NTRC, NTT, NUDT18, NUDT21, NUDX25, NUP1, OASC, OEP6, OFP12, OGG1, OLEO1, OMR1, ORA47, ORA59, ORC6, ORG1, ORP1A,
OSM34, OTC, OTP43, OTP85, OWL1, OXA1L, P5CS1, PAB1, PAB2, PAB3, PAB7, PABN1, PAD3, PAL1, PAL3, PAM68, PAO1, PAP22, PAP23, PAP9, PAT2, PCFS4, PCK2, PCN, PCR1,
PD1, PDAT, PDC2, PDC3, pde191, PDE247, PDE312, PDE320, PDF1A, PDIL1-4, PDIL1-5, PDIL5-1, PDLP7, PDS1, PDV1, PDX2, PEP, PERK14, PERK5, PEX11C, PEX13, PEX19-2, PEX5, PFC1, PFD3,
PFI, PFK2, PFK6, PFN2, PGDH, PGI1, PGLCT, PGM, PGP1, PHB3, PHB4, PHOS32, PHOT2, Phox4, PHT3;1, PHT3;3, PIF3, PIN1, PIN6, PIP1;5, PIPK10, PIPK11, PIRL2, PK1, PKS2,
PLA-I{beta]2, PLAT1, PLDBETA1, PLIM2c, PLL3, PME2, PME3, PME38, PMM, PMSR2, PMT2, PNM1, PnsB1, PnsL3, Pol{lambda}, POP1, POR, PP2-A1, PP2-A15, PP2-B1, PP2-B10, PP2-B11, PP2A-2, PP2CG1, PPa6,
PRA1.A2, PRA1.B1, PRA1.E, PRA1.F1, PRA1.H, PREP1, PREP2, PRF1, PRF3, PRF5, PrfB3, PRMT10, PRMT1A, PRMT3, PRMT4B, PRMT6, PRP39, PRR7, PRS3, PSAD-1, PSAD-2, PSAH-1, PSAH2, PSAO, PSAT,
PSB27, PSBO2, PSBR, PSKR2, PSL4, PSRP5, PTAC6, PTAC9, PTF1, PTP1, PTR1, PUB24, PUB49, PUB9, PUM13, PUM25, PYL13, PYL7, PYRB, QC, QWRF6, RAB1C, RABA1g, RABA2D, RABA4B,
RABC2b, RAD23A, RAD23C, RAD51C, RAD54, RALF23, RALFL6, RAP2.10, RAP2.11, RAP2.9, RAPTOR1, RARE1, RBL1, RBL3, RBL7, RBOHB, RBP45A, RD2, RDH2, RECA1, RECQL2, RER1, RFC3, RGP4, RH36,
RHA3A, RHB1A, RIBA2, RIC7, RIN1, RLK902, RLP16, RLP26, RLP34, RLP48, RLP50, RMF, ROPGEF11, ROPGEF12, ROPGEF5, ROS3, ROS4, RPA2, RPE, RPS10B, RPS15AD, RPS2, RPS28, RPS6, RPSAb,
RPT4A, RPT6A, RS27A, RS2Z32, RS31a, RSR4, RSW10, RTM2, RUG3, SAMBA, SAP5, SAR1, SARA1A, SBP3, SCL5, SCL8, SCO1, SCO2, scpl35, SD3, SDH2-1, SDH2-2, SDH4, SDHAF2, SDN2,
SECE1, SEF, SELT, SFC, SFGH, SGR9, SHH2, SHW1, SIB1, SIEL, SIGF, SIP2, SIR, SIRB, SK13, SK20, SK21, SKIP4, SKIP6, SKOR, SKS1, sks15, SKS2, sks5, SLG1,
SLP1, SLP2, smB, SMO2-2, SMP2, SMT1, SNF7.1, SNRK2.1, SNRK2.2, SNRK2.4, SOS5, SOX, SP1L4, SPDS2, SPL12, SPPL5, SPS2, SQE2, SQE3, SQE6, SR34b, SRC2, SRO2, SRO3, SRS2,
SSP4, SSP4b, STE1, STH, STL2P, STN8, STP11, STP12, STT3A, STY8, SUC1, SUC5, SUC9, SULA, SUS2, SUVH3, SUVR4, SYN1, SYNC1, SYNC3, SYP122, SYP42, SYTD, TAF11b, TAF12,
TAF15b, TAPX, TAR1, TAT3, TBL21, TBL22, TBL32, TBL45, TCH3, TCP8, TEL2, TERT, TET12, TET13, TEX1, TGA4, TH1, THE1, THM1, TI2, Tic20-I, Tic20-II, Tic20-IV, TIC55-II, TIF3H1,
TIL1, TIM, TIM44-1, TIM9, TIP2, TLP11, TMM, TMN1, TMN7, TMO6, TOC159, TOM22-V, TOM3, TOM40, TOM5, TOPII, TPS11, TRFL7, TRM10, TRM25, TRM31, TRX-M4, TRXF1, TT4, TT5,
U11/U12-31K, UBA 2, UBC20, UBC25, UBC27, UBC32, UBC37, UBP17, UBP2, UBP21, UBP7, UCC3, UCP3, UDG4, UGE2, UGE3, UGT71B8, UGT85A4, UGT85A5, UGT85A7, UGT87A2, UMAMIT1, UMAMIT43-psi, UMAMIT44, UMAMIT9,
UNE18, UPL1, UPP, UTR1, VAD1, VAT1, VFB1, VPS35C, WIN1, WIP3, WNK8, WOX1, WOX14, WOX7, WRKY12, WRKY24, WRKY26, WRKY27, WRKY28, WRKY32, WRKY35, WRKY58, WTF1, WTF9, WUS,
XCT, XDH2, XIC, XID, XIF, XRN2, XT1, XTH12, XTH13, XTH24, XW6, XXT3, XXT4, Y14, YLMG2, YUC3, ZAT7, ZCF61, ZF3, ZFP10, ZFP8, ZPR3

Family: AP2EREBP
GEO sample: GSM1925128
